negative regulation of nuclear-transcribed mRNA poly(A) tail shortening
Sus scrofa, Gene Ontology annotations

Any process that decreases the frequency, rate or extent of poly(A) tail shortening of a nuclear-transcribed mRNA. Poly(A) tail shortening is the decrease in length of the poly(A) tail of an mRNA from full length to an oligo(A) length.

Identifier: GO:0060212
Parent terms: is a regulation of nuclear-transcribed mRNA poly(A) tail shortening; is a negative regulation of nuclear-transcribed mRNA catabolic process, deadenylation-dependent decay
Regulates: negatively regulates nuclear-transcribed mRNA poly(A) tail shortening
Aspect: biological process
Evidence codes: IEA electronic annotation

Genes annotated directly (2):
- TENT4A (terminal nucleotidyltransferase 4A): involved in, IEA
- TENT4B (terminal nucleotidyltransferase 4B): involved in, IEA
